Organism: Mus musculus
Source: Alliance of Genome Resources curated wild-type expression
Aspect: anatomical structure

Genes expressed here (7):
- Sycp3 (synaptonemal complex protein 3): (TS17, immunohistochemistry) PMID:26834021
- Lbx2 (ladybird homeobox 2): (TS19, RNA in situ) PMID:11386758
- Nefm (neurofilament, medium polypeptide): (TS17, RNA in situ) PMID:36862551
- Gata4 (GATA binding protein 4): (TS17, immunohistochemistry) PMID:36862551
- Nr5a1 (nuclear receptor subfamily 5, group A, member 1): (TS17, immunohistochemistry) PMID:36862551
- Ddx4 (DEAD box helicase 4): (TS17, immunohistochemistry) PMID:26834021
- Lef1 (lymphoid enhancer binding factor 1): (TS17, immunohistochemistry) PMID:36862551

Structure: adrenogonadal primordium
Identifier: EMAPA:38127
Parent terms: part of urogenital ridge
